Gene set: PRKCSH
Species: Homo sapiens
Database: Enrichr library BioPlex 2017
Set type: proteins that physically interact with the named protein or belong to its complex
Resource: http://bioplex.hms.harvard.edu/

Genes (12):
AURKA, COPG1, DENND6A, EFNB3, FCSK, PEX14, PITRM1, POP4, SLC27A2, TSC2, TUBA4A, TUBB3
